Organism: Mus musculus
Source: TransmiR v3, ChIP-seq

Level 1: binding at a predicted promoter (158):
mmu-mir-1191b, mmu-mir-1932, mmu-mir-718, mmu-mir-1907, mmu-mir-3968, mmu-mir-7025, mmu-mir-7046, mmu-mir-708, mmu-mir-6241, mmu-mir-6409, mmu-mir-3078, mmu-mir-12196, mmu-mir-6376, mmu-mir-12206, mmu-mir-196b, mmu-mir-8111, mmu-mir-12197, mmu-mir-6396, mmu-mir-12195, mmu-mir-1231, mmu-mir-804, mmu-mir-7076, mmu-mir-7088, mmu-mir-1946b, mmu-mir-92a-1,
mmu-mir-7007, mmu-mir-18a, mmu-mir-6406, mmu-mir-203b, mmu-mir-126b, mmu-mir-204, mmu-mir-1970c, mmu-mir-12194, mmu-mir-7085, mmu-mir-6236, mmu-mir-17, mmu-mir-8115, mmu-mir-6995, mmu-mir-7671, mmu-mir-5136, mmu-mir-12188, mmu-mir-6402, mmu-mir-12180, mmu-mir-12205, mmu-mir-3093, mmu-mir-3080, mmu-mir-695, mmu-mir-142a, mmu-mir-1970b, mmu-mir-7678,
mmu-mir-19b-1, mmu-mir-7094-2, mmu-mir-7216, mmu-mir-7656, mmu-mir-6546, mmu-mir-5126, mmu-mir-5103, mmu-mir-5627, mmu-mir-212, mmu-mir-138-2, mmu-mir-690, mmu-mir-1941, mmu-mir-6939, mmu-mir-1901, mmu-mir-6361, mmu-mir-762, mmu-mir-1271, mmu-mir-9b-2, mmu-mir-9718, mmu-mir-7239, mmu-mir-3473c, mmu-mir-701, mmu-mir-7044, mmu-mir-12191, mmu-mir-7040,
mmu-mir-1945, mmu-mir-12202, mmu-mir-21c, mmu-mir-12193, mmu-mir-7226, mmu-mir-20a, mmu-mir-5620, mmu-mir-8099-1, mmu-mir-1955, mmu-mir-3057, mmu-mir-8096, mmu-mir-1900, mmu-mir-9-2, mmu-mir-195a, mmu-mir-484, mmu-mir-12198, mmu-mir-12185, mmu-mir-5615-1, mmu-mir-5112, mmu-mir-497b, mmu-mir-101c, mmu-mir-6369, mmu-mir-12186, mmu-mir-3083b, mmu-mir-12192,
mmu-mir-7235, mmu-mir-8109, mmu-mir-486a, mmu-mir-5135, mmu-mir-7004, mmu-mir-12201, mmu-mir-1895, mmu-mir-3471-1, mmu-mir-129b, mmu-mir-6917, mmu-mir-126a, mmu-mir-135b, mmu-mir-8113, mmu-mir-8120, mmu-mir-1956, mmu-mir-7243, mmu-mir-8091, mmu-mir-6394, mmu-mir-7681, mmu-mir-1903, mmu-mir-3079, mmu-mir-7094-1, mmu-mir-7059, mmu-mir-497a, mmu-mir-3104,
mmu-mir-12178, mmu-mir-875, mmu-mir-187, mmu-mir-7240, mmu-mir-6957, mmu-mir-3086, mmu-mir-6924, mmu-mir-5119, mmu-mir-688, mmu-mir-7220, mmu-mir-6923, mmu-mir-6381, mmu-mir-21a, mmu-mir-6906, mmu-mir-9b-1, mmu-mir-19a, mmu-mir-5129, mmu-mir-6927, mmu-mir-107, mmu-mir-219a-2, mmu-mir-5104b, mmu-mir-599, mmu-mir-9-1, mmu-mir-5124a, mmu-mir-124-1,
mmu-mir-12181, mmu-mir-1199, mmu-mir-8105, mmu-mir-6347, mmu-mir-7012, mmu-mir-132, mmu-mir-219a-1, mmu-mir-6982

Level 2: binding at a promoter supported by high-throughput data (595):
mmu-mir-7661, mmu-mir-3103, mmu-mir-335, mmu-mir-15a, mmu-mir-6952, mmu-mir-466c-2, mmu-mir-466d, mmu-mir-185, mmu-mir-7071, mmu-mir-8097, mmu-mir-504, mmu-mir-467b, mmu-mir-32, mmu-mir-467a-7, mmu-mir-669a-10, mmu-mir-3473g, mmu-mir-7664, mmu-mir-3154, mmu-mir-1934, mmu-mir-6943, mmu-mir-1949, mmu-mir-5116, mmu-mir-6925, mmu-mir-6897, mmu-mir-7056,
mmu-mir-6916, mmu-mir-721, mmu-mir-7658, mmu-mir-7052, mmu-mir-6405, mmu-mir-6920, mmu-mir-339, mmu-mir-1936, mmu-mir-7674, mmu-mir-6955, mmu-mir-6962, mmu-mir-450a-1, mmu-mir-7677, mmu-mir-1902, mmu-mir-7026, mmu-mir-6999, mmu-mir-7652, mmu-mir-7074, mmu-mir-8107, mmu-mir-7081, mmu-mir-203, mmu-mir-6967-1, mmu-mir-1843a, mmu-mir-7050, mmu-mir-3098,
mmu-mir-7238, mmu-mir-702, mmu-let-7a-1, mmu-mir-6941, mmu-mir-181d, mmu-mir-760, mmu-mir-7667, mmu-mir-5131, mmu-mir-6384, mmu-mir-7065, mmu-mir-93, mmu-mir-5128, mmu-mir-7053, mmu-mir-6968, mmu-mir-872, mmu-mir-199b, mmu-mir-7030, mmu-mir-7080, mmu-mir-6910, mmu-mir-322, mmu-mir-1960, mmu-mir-669a-1, mmu-mir-106b, mmu-mir-6914, mmu-mir-466m,
mmu-mir-879, mmu-mir-5623, mmu-mir-3091, mmu-mir-6970, mmu-mir-8095, mmu-mir-101a, mmu-mir-669j, mmu-mir-96, mmu-mir-3063, mmu-mir-466o, mmu-mir-5122, mmu-mir-25, mmu-mir-7061, mmu-mir-6537, mmu-mir-7237, mmu-mir-8104, mmu-mir-5130, mmu-mir-6912, mmu-mir-5619, mmu-mir-7225, mmu-mir-1968, mmu-mir-3095, mmu-mir-669a-8, mmu-mir-326, mmu-mir-1943,
mmu-mir-6998, mmu-mir-719, mmu-mir-7047, mmu-mir-669k, mmu-mir-6399, mmu-mir-7657, mmu-mir-6987, mmu-mir-6956, mmu-mir-6909, mmu-mir-1958, mmu-mir-574, mmu-mir-6940, mmu-mir-7035, mmu-mir-6960, mmu-mir-466c-3, mmu-mir-669l, mmu-mir-7067, mmu-mir-193b, mmu-mir-669a-5, mmu-mir-181c, mmu-mir-671, mmu-mir-6769b, mmu-mir-7006, mmu-mir-467a-3, mmu-mir-467a-9,
mmu-mir-345, mmu-mir-30c-1, mmu-mir-7055, mmu-let-7b, mmu-mir-8114, mmu-mir-6908, mmu-mir-3088, mmu-mir-1947, mmu-mir-342, mmu-mir-669p-1, mmu-mir-6541, mmu-mir-7017, mmu-mir-669a-9, mmu-mir-7037, mmu-mir-6961, mmu-mir-7016, mmu-mir-7660, mmu-mir-6902, mmu-mir-8112, mmu-mir-467a-4, mmu-mir-450b, mmu-mir-5046, mmu-mir-466f-3, mmu-mir-421, mmu-mir-669m-2,
mmu-mir-7063, mmu-mir-7048, mmu-mir-1948, mmu-mir-467a-8, mmu-mir-23a, mmu-mir-7578, mmu-mir-365-1, mmu-mir-7117, mmu-mir-672, mmu-mir-34b, mmu-mir-6918, mmu-mir-7020, mmu-mir-449a, mmu-mir-7038, mmu-mir-3618, mmu-mir-24-2, mmu-mir-7116, mmu-mir-6934, mmu-mir-5098, mmu-mir-6967-2, mmu-mir-7089, mmu-mir-7662, mmu-mir-598, mmu-mir-6899, mmu-mir-467a-1,
mmu-mir-3535, mmu-mir-7036b, mmu-mir-8090, mmu-mir-6898, mmu-mir-6947, mmu-mir-6374, mmu-mir-6949, mmu-mir-501, mmu-mir-669i, mmu-mir-7655, mmu-mir-6985, mmu-mir-7236, mmu-mir-297a-2, mmu-mir-183, mmu-mir-694, mmu-mir-6400, mmu-mir-7039, mmu-mir-7092, mmu-mir-1933, mmu-mir-1957a, mmu-mir-7015, mmu-mir-6953, mmu-mir-669m-1, mmu-mir-374b, mmu-mir-1927,
mmu-mir-3097, mmu-mir-6391, mmu-mir-3084-2, mmu-mir-466b-2, mmu-let-7g, mmu-mir-3572, mmu-mir-1843b, mmu-mir-101b, mmu-mir-152, mmu-mir-20b, mmu-mir-7670, mmu-mir-5624, mmu-mir-6931, mmu-mir-3102, mmu-mir-330, mmu-mir-6989, mmu-mir-7019, mmu-mir-6988, mmu-mir-669a-2, mmu-mir-3076, mmu-mir-664, mmu-mir-378a, mmu-mir-669a-4, mmu-mir-3569, mmu-mir-3062,
mmu-mir-3066, mmu-mir-8108, mmu-mir-343, mmu-mir-6403, mmu-mir-6997, mmu-mir-6353, mmu-mir-1982, mmu-mir-6922, mmu-mir-7031, mmu-let-7e, mmu-mir-6964, mmu-mir-6929, mmu-mir-7069, mmu-mir-6930, mmu-mir-669d-2, mmu-mir-6915, mmu-mir-877, mmu-mir-29c, mmu-mir-7023, mmu-mir-223, mmu-mir-678, mmu-mir-3473f, mmu-mir-500, mmu-mir-1950, mmu-mir-7041,
mmu-mir-455, mmu-mir-704, mmu-mir-153, mmu-mir-3092, mmu-mir-7070, mmu-mir-7118, mmu-mir-5618, mmu-mir-467e, mmu-mir-99b, mmu-mir-5709, mmu-mir-8106, mmu-mir-182, mmu-mir-3081, mmu-mir-16-2, mmu-mir-717, mmu-mir-324, mmu-mir-7000, mmu-mir-6926, mmu-mir-503, mmu-mir-8093, mmu-mir-466b-6, mmu-mir-7033, mmu-mir-26b, mmu-mir-207, mmu-mir-7034,
mmu-mir-669a-7, mmu-mir-1981, mmu-mir-1938, mmu-mir-6945, mmu-mir-7119, mmu-mir-8098, mmu-mir-6913, mmu-mir-16-1, mmu-mir-7682, mmu-mir-706, mmu-mir-7090, mmu-mir-709, mmu-mir-467a-5, mmu-mir-6974, mmu-mir-7231, mmu-mir-26a-1, mmu-mir-1894, mmu-mir-3473e, mmu-mir-6900, mmu-mir-467a-6, mmu-mir-146a, mmu-mir-98, mmu-mir-705, mmu-mir-3060, mmu-mir-18b,
mmu-mir-6958, mmu-mir-5113, mmu-mir-6933, mmu-mir-147, mmu-mir-6938, mmu-mir-7024, mmu-mir-362, mmu-mir-707, mmu-mir-6977, mmu-mir-3084-1, mmu-mir-669a-12, mmu-mir-150, mmu-mir-6903, mmu-mir-6976, mmu-mir-15b, mmu-let-7d, mmu-mir-677, mmu-mir-546, mmu-mir-29b-2, mmu-mir-7077, mmu-mir-8101, mmu-mir-5616, mmu-mir-6919, mmu-mir-466f-2, mmu-mir-3068,
mmu-mir-6993, mmu-mir-7666, mmu-mir-6991, mmu-mir-7673, mmu-mir-6966, mmu-mir-186, mmu-mir-3101, mmu-mir-128-1, mmu-mir-449b, mmu-mir-26a-2, mmu-mir-191, mmu-mir-7212, mmu-mir-33, mmu-mir-103-2, mmu-mir-3474, mmu-mir-669a-3, mmu-mir-29a, mmu-mir-6963, mmu-mir-466f-1, mmu-mir-350, mmu-mir-466b-7, mmu-mir-3061, mmu-mir-1942, mmu-mir-466a, mmu-mir-6345,
mmu-mir-1954, mmu-mir-3473a, mmu-mir-5625, mmu-mir-1191a, mmu-mir-5121, mmu-mir-7651, mmu-mir-151, mmu-mir-7068, mmu-mir-7654, mmu-mir-7083, mmu-mir-466b-5, mmu-mir-5125, mmu-let-7i, mmu-mir-1893, mmu-mir-449c, mmu-mir-103-1, mmu-mir-744, mmu-mir-6996, mmu-mir-219c, mmu-mir-6418, mmu-mir-10a, mmu-mir-7042, mmu-mir-466b-4, mmu-mir-6936, mmu-mir-7a-1,
mmu-mir-7079, mmu-mir-669f, mmu-mir-5617, mmu-mir-31, mmu-mir-669d, mmu-mir-669p-2, mmu-mir-128-2, mmu-mir-7075, mmu-mir-7013, mmu-mir-1892, mmu-mir-669c, mmu-mir-7027, mmu-mir-1898, mmu-mir-5621, mmu-mir-5622, mmu-mir-5133, mmu-mir-6387, mmu-mir-5710, mmu-mir-5123, mmu-mir-6979, mmu-mir-2861, mmu-mir-29b-1, mmu-mir-297a-3, mmu-mir-7648, mmu-mir-466g,
mmu-mir-5134, mmu-mir-466e, mmu-mir-7018, mmu-mir-7002, mmu-mir-3094, mmu-mir-34c, mmu-mir-1192, mmu-mir-3113, mmu-mir-3971, mmu-mir-6928, mmu-mir-692-1, mmu-mir-491, mmu-mir-10b, mmu-mir-2137, mmu-mir-124-3, mmu-mir-7073, mmu-mir-6904, mmu-mir-7009, mmu-mir-466l, mmu-mir-505, mmu-mir-425, mmu-mir-3473d, mmu-mir-652, mmu-mir-363, mmu-mir-3087,
mmu-mir-7675, mmu-mir-7672, mmu-mir-3547, mmu-mir-7054, mmu-mir-669a-11, mmu-mir-7036a, mmu-mir-297c, mmu-mir-30d, mmu-mir-6984, mmu-mir-27a, mmu-mir-7115, mmu-mir-6994, mmu-mir-467c, mmu-mir-6954, mmu-mir-106a, mmu-mir-30e, mmu-mir-466c-1, mmu-mir-7082, mmu-mir-188, mmu-mir-467a-10, mmu-mir-466b-3, mmu-mir-7021, mmu-mir-3108, mmu-mir-6965, mmu-mir-7001,
mmu-mir-687, mmu-mir-9-3, mmu-mir-24-1, mmu-mir-7060, mmu-mir-7032, mmu-mir-23b, mmu-mir-3112, mmu-mir-697, mmu-mir-7219, mmu-mir-6971, mmu-mir-7665, mmu-mir-1b, mmu-mir-92b, mmu-mir-532, mmu-mir-669o, mmu-mir-1291, mmu-mir-7647, mmu-mir-761, mmu-mir-7049, mmu-mir-8118, mmu-mir-5106, mmu-mir-7003, mmu-mir-6921, mmu-let-7f-2, mmu-mir-6407,
mmu-mir-1306, mmu-mir-3077, mmu-mir-466h, mmu-mir-686, mmu-mir-7058, mmu-mir-6371, mmu-mir-149, mmu-mir-375, mmu-mir-7659, mmu-mir-5100, mmu-mir-6986, mmu-mir-681, mmu-mir-1839, mmu-mir-1962, mmu-mir-669h, mmu-mir-7008, mmu-mir-8092, mmu-mir-7078, mmu-mir-6539, mmu-mir-7650, mmu-mir-700, mmu-mir-669b, mmu-mir-693, mmu-mir-7029, mmu-mir-6951,
mmu-mir-3960, mmu-mir-140, mmu-mir-7663, mmu-mir-6935, mmu-mir-92a-2, mmu-mir-3109, mmu-mir-6392, mmu-mir-7687, mmu-mir-6973b, mmu-mir-6905, mmu-mir-7227, mmu-mir-6907, mmu-mir-7045, mmu-mir-6944, mmu-mir-320, mmu-mir-1249, mmu-mir-592, mmu-mir-8116, mmu-mir-6932, mmu-mir-1929, mmu-mir-148b, mmu-mir-219b, mmu-mir-669a-6, mmu-mir-466p, mmu-mir-467a-2,
mmu-mir-6901, mmu-mir-19b-2, mmu-mir-155, mmu-let-7f-1, mmu-mir-5132, mmu-mir-669g, mmu-mir-27b, mmu-mir-6896, mmu-mir-340, mmu-mir-148a, mmu-mir-297b, mmu-mir-1931, mmu-mir-7057, mmu-mir-1967, mmu-mir-3064, mmu-mir-6937, mmu-mir-7005, mmu-mir-5101, mmu-mir-450a-2, mmu-mir-8119, mmu-mir-28a, mmu-mir-542, mmu-mir-8094, mmu-mir-1224, mmu-mir-6990,
mmu-mir-6975, mmu-mir-6992, mmu-mir-466q, mmu-mir-8102, mmu-mir-301a, mmu-mir-3058, mmu-mir-1930, mmu-mir-467d, mmu-mir-139, mmu-mir-466n, mmu-mir-7064, mmu-mir-3075, mmu-mir-3967, mmu-mir-331, mmu-mir-7087, mmu-mir-7084, mmu-mir-8100, mmu-mir-1966, mmu-mir-193a, mmu-mir-669e, mmu-mir-466b-8, mmu-mir-125a, mmu-mir-6959, mmu-mir-6911, mmu-mir-6516,
mmu-mir-1190, mmu-mir-466b-1, mmu-mir-6942, mmu-mir-6950, mmu-mir-6538, mmu-mir-22, mmu-mir-7669, mmu-mir-7022, mmu-mir-1668, mmu-mir-351, mmu-let-7c-2, mmu-mir-6948, mmu-mir-7653, mmu-mir-338, mmu-mir-7028, mmu-mir-3069, mmu-mir-297a-4, mmu-mir-3082, mmu-mir-210, mmu-mir-486b

Transcription factor: Runx3 (runt related transcription factor 3)
